Organism: Xenopus laevis
Source: Alliance of Genome Resources disease annotations
Evidence codes: IEA electronic annotation

Associated genes (1):
- men1.L (menin 1 L homeolog): implicated via orthology, IEA based on MEN1 (Hsa)

Disease: duodenal gastrinoma
Identifier: DOID:7959
Synonyms: duodenal gastrin-producing neuroendocrine tumor; duodenal G-cell gastrin producing tumor; gastrinoma of duodenum; malignant duodenal gastrinoma
Parent terms: is a duodenum cancer; is a small intestine neuroendocrine neoplasm; is a gastrinoma
